# MP:0002637 small uterus

Organism: Mus musculus
Source: Enrichr library MGI Mammalian Phenotype 2017
Set type: genes associated with a phenotype

Genes (23):
Arid5b Ash1l Cftr Cyp19a1 Cyp27b1 Egr1 Esr1 Fancl Fshb Fshr Gnrh1 Hmga2 Kiss1 Kiss1r Lepr Lhx3 Nhlh2 Npr2 Postn Rbms1 Sp4 TP63 Trim25
